retinitis pigmentosa 92
Homo sapiens, Alliance of Genome Resources disease annotations

A retinitis pigmentosa characterized by relatively mild disease, with onset of night blindness and vision loss in the third to sixth decades of life that has material basis in homozygous mutation in the HKDC1 gene on chromosome 10q22.

Identifier: DOID:0061107
Synonyms: RP92
Parent terms: is a autosomal recessive disease; is a retinitis pigmentosa
Evidence codes: IAGP association of genotype and phenotype

Associated genes (1):
- HKDC1 (hexokinase domain containing 1): implicated, IAGP
